Relations of Homo sapiens SPATC1L in curated interaction databases, through Pathway Commons

SPATC1L interacts with ACOT7 (IntAct/BioGRID) [PMID 32296183]; ARL4A (IntAct/BioGRID) [PMID 25416956]; ARMC7 (IntAct/BioGRID) [PMID 25416956, 32296183]; ASPDH (BioGRID) [PMID 26186194]; ATPAF2 (IntAct/BioGRID) [PMID 32296183]; CABP2 (IntAct/BioGRID) [PMID 32296183]; CLTC (IntAct) [PMID 35914814]; DCAF15 (BioGRID) [PMID 31452512]; DISC1 (IntAct/BioGRID) [PMID 32296183]; EGFR (BioGRID) [PMID 28065597]; EXOSC8 (IntAct/BioGRID) [PMID 32296183]; FOXN1 (IntAct/BioGRID) [PMID 32296183]; FSD2 (IntAct/BioGRID) [PMID 25416956, 32296183]; GOLGA6A (IntAct/BioGRID) [PMID 32296183]; GTF3C6 (IntAct/BioGRID) [PMID 32296183]; HNF4A (BIND) [PMID 14988562]; HOOK2 (IntAct/BioGRID) [PMID 32296183]; IKZF1 (IntAct/BioGRID) [PMID 25416956]; KIFC3 (IntAct/BioGRID) [PMID 32296183]; KRT40 (IntAct/BioGRID) [PMID 32296183]; KRTAP5-9 (BioGRID) [PMID 21516116]; LZTS2 (IntAct/BioGRID) [PMID 25416956]; MISP (IntAct/BioGRID) [PMID 32296183]; MTUS2 (IntAct/BioGRID) [PMID 32296183]; MYO15B (BioGRID) [PMID 32296183].
SPATC1L interacts with NCK2 (IntAct/BioGRID) [PMID 32296183]; NUTF2 (IntAct/BioGRID) [PMID 32296183]; NXF1 (IntAct/BioGRID) [PMID 32296183]; PARN (BIND/IntAct/BioGRID) [PMID 15231747]; PHC2 (IntAct/BioGRID) [PMID 25416956]; PHF11 (IntAct/BioGRID) [PMID 32296183]; PIAS2 (IntAct/BioGRID) [PMID 32296183]; PICK1 (IntAct/BioGRID) [PMID 32296183]; PINK1 (IntAct) [PMID 35914814]; PLEC (IntAct) [PMID 35914814]; PNMA1 (IntAct/BioGRID) [PMID 25416956, 32296183]; POLR1C (IntAct/BioGRID) [PMID 32296183]; PPP1CB (IntAct/BioGRID) [PMID 32296183]; PPP1CC (IntAct/BioGRID) [PMID 21382349]; QARS1 (IntAct/BioGRID) [PMID 32296183]; RAD51D (IntAct/BioGRID) [PMID 32296183]; RBMY1F (IntAct/BioGRID) [PMID 32296183]; RBMY1J (IntAct/BioGRID) [PMID 32296183]; REL (IntAct/BioGRID) [PMID 32296183]; SIAH1 (IntAct/BioGRID) [PMID 25416956]; SNRNP70 (IntAct) [PMID 35914814]; SP110 (BioGRID) [PMID 31753913]; SYCE1 (IntAct/BioGRID) [PMID 32296183]; TCF4 (IntAct/BioGRID) [PMID 25416956]; TEKT4 (IntAct/BioGRID) [PMID 32296183].
SPATC1L interacts with TRIM27 (IntAct/BioGRID) [PMID 25416956, 32296183]; TRMO (IntAct/BioGRID) [PMID 32296183]; TSR2 (IntAct/BioGRID) [PMID 32296183]; UBL5 (IntAct/BioGRID) [PMID 32296183]; ZBTB4 (IntAct) [PMID 35914814]; ZBTB8B (IntAct/BioGRID) [PMID 32296183].